Organism: Rattus norvegicus
Source: miEAA, GO Annotations indirect mature

microRNAs (3):
rno-miR-34a-3p, rno-miR-378a-5p, rno-miR-378a-3p

microRNA set: platelet aggregation (GO:0070527)
